optic nerve morphogenesis
Danio rerio, FishEnrichr library Phenotype GeneRIF

Set type: genes linked to the term through PubMed papers that mention both

Genes (9):
- crb1 (crumbs cell polarity complex component 1)
- crb2a (crumbs cell polarity complex component 2a)
- crb2b (crumbs cell polarity complex component 2b)
- islr2 (immunoglobulin superfamily containing leucine rich repeat 2)
- myo5b (myosin VB)
- pals1a (protein associated with LIN7 1, MAGUK p55 family member a)
- rab10 (RAB10, member RAS oncogene family)
- rtn4b (reticulon 4b)
- six3a (SIX homeobox 3a)
